BARHL1 (Homo sapiens): relations recorded in MSigDB transcription factor motif sets

BARHL1 has its expression controlled by ATF3; ATP12A; BPTF; DBP; E2F1; ESR1; FOXO4; GCM1; LHX3; LMO2; MAZ; MYB; MYC; MYCN; OR5I1; PAX3; PAX4; PITX2; REST; RREB1; SP3; TCF3; TFDP1; VSX1; ZHX2.
BARHL1 has its expression controlled by ZIC2.